# ZC3H6

Organism: Homo sapiens
Source: Enrichr library Enrichr Submissions TF-Gene Coocurrence
Set type: genes that most often occur with a transcription factor in gene lists submitted by users
Resource: http://amp.pharm.mssm.edu/Enrichr

Genes (299):
KLF4, FANCA, CHD9, SORL1, HOOK2, RIPOR2, PMAIP1, SAMD9L, SLC43A2, ITGA6, PCDHB16, SERPINB8, FAM13A, PPM1K, SAT1, THBS1, AKT3, CBX7, ADD3, BCL6, LIFR, CHEK2, DUSP6, PCMTD1, FOS,
SMIM29, CDKN1A, ATP8A1, PRG2, NIBAN1, UTRN, TNS1, KLF6, DDR2, DST, LYST, CPEB4, SYNE1, FKBP5, DUSP5, JUNB, MTHFD2, CBLB, PLPP3, CHD2, ZBTB16, SLC40A1, CREBRF, TET1, ANKRD12,
NEDD4L, RABGAP1L, NR1D2, MTUS1, SLC7A11, ZNF292, BHLHE40, PIK3IP1, PIM1, CADPS2, SGK1, MLF2, TGFB2, EFNA2, SLC12A6, GPR155, ASNS, NEAT1, MXD1, NR4A1, CRIM1, NCOA3, LRIG1, DDIT4, EFNB2,
KMT2C, IRS2, PRKCSH, HOOK1, EPAS1, FMO4, LPP, RB1CC1, BHLHE41, ATOSA, IRF2BP2, IGFBP5, NR1D1, PDPK1, TRIB1, MAP3K1, SKIL, PFKFB3, PCMTD2, PDE4B, BMPR2, VCAN, CELF2, GSN, KLF7,
LDLR, DHRS3, PER1, ARRDC3, TRIM2, TRAF3, ZFHX3, BTG1, RHOBTB3, KLF9, ZBTB10, LPIN1, TCP11L2, KDM7A, PDCD4, NFKBIA, BTG2, SORBS1, KAT6B, JMJD1C, ALDH6A1, NBEA, CELSR1, SLC2A3, SLC1A4,
KDM3A, SYNE2, PRNP, ANK3, ST8SIA4, BCL2, BACH2, DLC1, CDK19, TNIK, ZMAT1, TCF4, DUSP1, GLUL, EGR1, TGFBR3, YPEL5, MYLIP, SETBP1, TXNIP, CEBPB, FBXO32, PSD3, PER2, CHAC1,
MXI1, PIK3R1, RETREG1, MINDY2, VEGFA, ERRFI1, N4BP2L1, FOXO1, SESN1, PDK4, FOSL2, RICTOR, C3, NR3C1, KLF10, SATB1, TINAGL1, BNIP3L, ATF3, PDE4DIP, NLRP6, IL6ST, ID2, TET2, MELTF,
ARID5B, KLF12, HMOX1, EPRS1, PIGU, FOXO3, KLHL24, H6PD, GADD45A, ITPR1, NABP1, BMF, CIRBP, WSB1, HIVEP2, EZH1, GDF15, CHD6, MEF2C, PLAG1, FAM117B, AHNAK, CCNG2, FNIP1, CTDSP2,
HBP1, POLR1G, DDIT3, KLF2, VPS13C, PPP1R15A, GADD45B, ZEB1, DMD, LPAR1, PXDN, CXCR4, GBP2, ARL4C, GABARAPL1, PSAT1, ZFP36L1, PNRC1, FADS1, TSC22D3, ID3, SMARCA2, RGS2, CCND2, ITM2C,
CYP1B1, ETV5, IER3, ZFP36, SESN2, HECA, NFIL3, CXCL10, GPCPD1, FRY, IGF1R, GEM, MRTFA, SLFN5, YPEL3, XK, HERPUD1, BAZ2B, ABCA1, COLEC11, NFAT5, VSIG2, DPYSL2, SGK3, BCL2L11,
CAMK2N1, CALCOCO1, INSIG1, SSBP2, ZBTB20, PTCH1, SMAD7, TRIB3, NFIA, P4HA1, PTP4A3, H1-0, LCOR, IRS1, GLCCI1, RORA, FBXL20, VLDLR, PER3, YPEL2, CD44, SERPINE2, AURKB, SOX4, SESN3,
DNAJB4, ADM, NFIB, JUN, HOOK3, ATXN1, PBX1, OTUD1, CARF, HHAT, NDRG1, RHOB, FN1, PHLDA1, NUPR1, JMY, SLC38A2, ARRDC4, CITED2, DBP, CD55, CSRNP1, TNRC6B, SLC46A3
